PMC6547541-13059 2019 1713 MOESM2 ESM.xlsx-Eig UP-Unnamed 26
Homo sapiens, Enrichr library Rummagene signatures

Study: PMC6547541
Set type: gene sets mined from supplementary tables of open-access papers
Resource: https://rummagene.com/

Labelled up (63):
- LIN7B (lin-7 cell polarity scaffold B)
- UGT2B15 (UDP glucuronosyltransferase family 2 member B15)
- UGT2B10 (UDP glucuronosyltransferase family 2 member B10)
- TUBB4A (tubulin beta 4A class IVa)
- PF4 (platelet factor 4)
- PF4V1 (platelet factor 4 variant 1)
- TRIM6 (tripartite motif containing 6)
- SHMT1 (serine hydroxymethyltransferase 1)
- PSD (pleckstrin and Sec7 domain containing)
- MEIS3P2 (Meis homeobox 3 pseudogene 2)
- TESC (tescalcin)
- ZFP36L2 (ZFP36 like 2 zinc finger CCCH-type)
- TMPRSS3 (transmembrane serine protease 3)
- SYP (synaptophysin)
- SRF (serum response factor)
- RRAS (RAS related)
- UNC13A (unc-13 homolog A)
- SV2A (synaptic vesicle glycoprotein 2A)
- HLA-DQB1 (major histocompatibility complex, class II, DQ beta 1)
- UGT2B11 (UDP glucuronosyltransferase family 2 member B11)
- PYCARD (PYD and CARD domain containing)
- TMEM63A (transmembrane protein 63A)
- SPTBN4 (spectrin beta, non-erythrocytic 4)
- RIMBP2 (RIMS binding protein 2)
- SIGIRR (single Ig and TIR domain containing)
- KCNQ4 (potassium voltage-gated channel subfamily Q member 4)
- RAB26 (RAB26, member RAS oncogene family)
- SCNN1A (sodium channel epithelial 1 subunit alpha)
- PROM2 (prominin 2)
- KCNMA1 (potassium calcium-activated channel subfamily M alpha 1)
- UGT2B4 (UDP glucuronosyltransferase family 2 member B4)
- UGT2B28 (UDP glucuronosyltransferase family 2 member B28)
- WFS1 (wolframin ER transmembrane glycoprotein)
- MEIS3P1 (Meis homeobox 3 pseudogene 1)
- NEUROD1 (neuronal differentiation 1)
- PPP1R14B (protein phosphatase 1 regulatory inhibitor subunit 14B)
- TMSB4X (thymosin beta 4 X-linked)
- RCC2 (regulator of chromosome condensation 2)
- KRT8 (keratin 8)
- UGT2B17 (UDP glucuronosyltransferase family 2 member B17)
- IFIT2 (interferon induced protein with tetratricopeptide repeats 2)
- RHBDF1 (rhomboid 5 homolog 1)
- IFITM3 (interferon induced transmembrane protein 3)
- MEIS3 (Meis homeobox 3)
- SFRP5 (secreted frizzled related protein 5)
- TMEM139 (transmembrane protein 139)
- RILP (Rab interacting lysosomal protein)
- HLA-DQB2 (major histocompatibility complex, class II, DQ beta 2)
- SSH3 (slingshot protein phosphatase 3)
- TRIOBP (TRIO and F-actin binding protein)
- STAP2 (signal transducing adaptor family member 2)
- NKX2-2 (NK2 homeobox 2)
- SPNS2 (SPNS lysolipid transporter 2, sphingosine-1-phosphate)
- RGMA (repulsive guidance molecule BMP co-receptor a)
- NCK2 (NCK adaptor protein 2)
- HSPG2 (heparan sulfate proteoglycan 2)
- SYT7 (synaptotagmin 7)
- TAX1BP3 (Tax1 binding protein 3)
- PSME1 (proteasome activator subunit 1)
- UGT2B7 (UDP glucuronosyltransferase family 2 member B7)
- RGS3 (regulator of G protein signaling 3)
- TXN (thioredoxin)
- IFITM2 (interferon induced transmembrane protein 2)
